microRNA set: Duodenum
Species: Mus musculus
Database: miEAA, miRWalk Organs mature

microRNAs (1):
mmu-miR-124-3p
